Transcription factor: HOXA5 (homeobox A5)
Species: Homo sapiens
Database: ChEA3 tissue library, innate immunity
Content: genes co-expressed with the factor in samples of this tissue

Co-expressed genes (300):
KAT7, ARHGEF26, FGF8, SHISA2, CNDP1, SHH, PDZD8, EEF1A1P31, COL8A1, RP11-24B13.2, AC004386.4, DPP6, PLAG1, ANK3, MAB21L3, CPEB1, SIX3, SCYL3, RP11-324H7.1, SPATA17, ARID5B, NAALADL2, NEUROD1, PLD5, ZNF688,
ADAM32, SLC60A2P1, PKP2, MARCKSL1P2, SKINT1L, EXPH5, RP11-354K4.1, RPS3AP46, EYA1, CTD-2062F14.2, GANC, SULT1B1, ASB3, SLC4A1, SLC24A2, DCD, CEP41, AC006509.7, ERBB3, RP5-928E24.4, CLDN11, ZBTB25, FANCD2, UBXN6, OR9Q1,
AC008565.1, RP11-38O23.4, ANKS1B, ZNF546, SLC3A1, NMD3, HEPACAM, CDH19, SRGAP1, FRK, SPP2, U2AF1L4, TBC1D8B, CHST12, Z97634.3, SLC13A5, GEMIN6, PCDHA5, RP11-229P13.2, MGA, RAD54L2, OSBPL6, KCNB1, CDIN1, ZNF462,
TTLL5, RIC8B, KLHL30, SHOX, CYP3A5, GOLGA6L6, HNRNPA1P54, LIX1, FAM107A, RNF152, PGM5P2, GSTO2, RP11-325O24.5, RPS6KA5, RP11-484L7.1, SLC35A3, REXO1L1P, COMP, CYP46A1, PCSK5, TMEM212, ZC3H8, WDR43, CCNI2, AC009060.1,
RPSAP48, MTND1P23, RP11-628J14.1, RP11-93O17.2, MIX23, NPFFR1, NHSL1, GDPGP1, CNOT7, GOLGA6L2, H4C15, GSDMB, ZNF397, CCBE1, ZNF280B, PRRT2, GRAMD4P3, RIT1, TRIM59, RP5-994D16.11, CHST6, MYLK3, SAG, WDPCP, FBXO15,
TTC19, GJD2, TRIML2, ZNF285, MIA2, CCDC169, CCDC122, CRPPA, NEK5, AC109486.1, CFAP69, BMPR1B, SPINK9, NOPCHAP1, MS4A2, SLC30A7, RBM22P2, ABCC9, FAM228B, PGBD4, BTBD9, RIMS2, SENP5, USP8, RASEF,
SLX4IP, CTD-2521M24.4, PRKAR2A, COL28A1, POTEC, ZBTB8B, ADAMTSL3, CCDC144BP, GUSBP3, HERC2P5, H2BC26, PCDHB1, MGAT4C, ATP8B3, TOGARAM2, WHAMMP2, RP11-503N18.5, HERC2P8, HNRNPL, AFG2A, ZNF26, PTGR3, RP11-290O12.1, COG8, INPP5F,
FSIP2, METTL8, KB-1980E6.2, LETM1, ATAD3C, RP11-350O14.18, UBE2D4, KCNE4, CIBAR1P2, CCDC144A, AC073065.3, ETFBKMT, ANXA8L1, FBXL17, MARVELD3, PPIAL4G, MARVELD2, ZNG1C, ZNHIT1, RNF215, SCRG1, RP11-358L22.2, HOXB13, MMS22L, HTN1,
RPAP2, FAM241A, NPIPB4, DNASE1, PIGR, MCF2L2, CFAP54, PLA2R1, KLRD1, KSR2, CA5A, ZNF83, SCN2B, MECOM, MROH7, MIPOL1, AC156455.2, SLC9A4, TMPRSS4, ZNF791, HLA-V, IRAK1BP1, MC2R, ALG14, KPNA5,
MINAR2, SLC4A5, METTL21A, GPLD1, ZNF835, ZNF527, TMEM144, TMEM45A, RP11-113I24.1, AP002962.1, CTB-95D12.1, YAF2, GCNT3, KCNJ6, NEDD4, CDC27P1, RP11-814E24.1, PDE10A, PPM1K, NUDT6, EFNA5, CYP2C9, CFAP92, AC008914.1, CMB9-22P13.1,
OR5BB1P, HAS2, CFAP74, ZNF268, FGF13, ANKRD30B, RHD, MRPS23, ANKRD36BP2, FAM221A, DEPDC4, AAK1, LIPH, DIP2C-AS1, PTPN14, GOLGA6L22, NAV3, GYG2P1, VSIG10, FBXL18, FFAR2, ORC4, IGSF9, TMTC3, WFDC1,
TCF21, MOGAT3, PIGB, ZDHHC14, ZNF442, CCDC170, ZDHHC15, FAM124A, MAVS, RP11-749H20.3, CACNA1D, SYT14, TFAP4, ACVR2B, GNRHR2, MANSC1, FAM197Y8, HERC4, CNNM2, AKR1B15, AL023875.1, ONECUT3, SPTLC3, GABBR2, DNAL1
